Organism: Schizosaccharomyces pombe
Source: Gene Ontology annotations
Aspect: biological process
Evidence codes: IEA electronic annotation

Genes annotated directly (2):
- abz2 (4-amino-4-deoxychorismate lyase): involved in, IEA
- aro7 (chorismate mutase): involved in, IEA

Further genes annotated to more specific terms (121):
eca39 arg6 arg41 his3 phs1 his2 trp1 trp2 his5 hem4 ppt2 hom6 ilv6 bio2 ilv5 trp3 met11 glt1 alr2 leu3 acl2 arg7 elo1 srm1 gly1
SPOM_SPAC57A7.07C lsd90 mct1 arg3 arg5 hom3 ifa38 his6 his4 ecm31 leu1 aro1 thr1 leu2 his7 pro2 SPOM_SPAP8A3.07C ilv1 egt2 caa1 alt1 SPOM_SPBC12C2.03C htd2 lys12 met17
the4 SPOM_SPAC1783.01 elo2 acl1 ade9 acb1 thf1 shm1 SPOM_SPAC1039.08 SPOM_SPAC9E9.06C lys7 tsc13 cut6 aga1 mtd1 cys11 arg11 trp4 oar2 pro3 aro2 met3 SPOM_SPAC56E4.03 SPOM_SPCC1672.01 pro1
arg1 gln1 fol2 abz1 egt1 ser1 cem1 met26 fol3 lys9 pan6 lip2 ser3 lys1 maa1 arg4 his1 ole1 fol1 tyr1 ser2 car2 lys3 alr1 shm2
cys2 pan5 arg12 the13 SPOM_SPAC24H6.10C etr1 lip5 fas2 met6 ilv3 lys2 hom2 pha2 asn1 met9 tda1 lys4 fas1 gdh1 SPOM_SPAC4H3.09 cys12

GO term: carboxylic acid biosynthetic process
The chemical reactions and pathways resulting in the formation of carboxylic acids, any organic acid containing one or more carboxyl (-COOH) groups.
Identifier: GO:0046394
Synonyms: carboxylic acid anabolism; carboxylic acid biosynthesis; carboxylic acid formation; carboxylic acid synthesis
Parent terms: is a carboxylic acid metabolic process; is a small molecule biosynthetic process
Child terms with annotated genes: sulfur amino acid biosynthetic process (17); alanine biosynthetic process (3); uroporphyrinogen III biosynthetic process (1); serine family amino acid biosynthetic process (12); aromatic amino acid biosynthetic process (21); branched-chain amino acid biosynthetic process (9); dicarboxylic acid biosynthetic process (19); monocarboxylic acid biosynthetic process (30); proteinogenic amino acid biosynthetic process (76); non-proteinogenic amino acid biosynthetic process (9)
